Organism: Mus musculus
Source: miEAA, GO Annotations indirect mature

microRNAs (2):
- mmu-miR-692
- mmu-miR-3103-3p

microRNA set: adrenomedullin receptor activity (GO:0001605)
